Transcription factor: ZNF177 (zinc finger protein 177)
Species: Homo sapiens
Database: ChEA3 tissue library, other lower GI
Content: genes co-expressed with the factor in samples of this tissue

Co-expressed genes (300):
MROH9 CNPY1 DCAF4L1 ZNF763 AC074141.3 CYP4F62P CTD-2561J22.2 LRRC34 FGFBP3 PCDHB4 SS18L1 C5orf24 PRIMPOL RP11-724O16.1 RANP4 ARGLU1 TRA2A RP11-326C3.16 RP11-258C19.4 USP51 DTWD2 TTC3P1 TAF13 FOXD4L5 RAB6C
RP11-562I5.2 TRIM60P18 NIPSNAP3B MT-ATP8 HAUS3 CFAP91 MTND6P21 SET USP44 SLC22A16 RP11-562I5.1 AC079753.4 VN1R83P RP11-458F8.1 OSTCP1 RP11-517P14.7 HNRNPA3 RP11-110I1.5 RP11-397J20.1 UBE2K ZNF558 RP11-242D8.2 VN1R81P RP3-468K18.6 ANKRD20A8P
IFT80 RP11-463D19.2 ZNF630 HNRNPDL DYNLT5 PNN SNRNP48 TMEM267 LL0XNC01-221F2.2 GOLGA8CP RP11-611L7.2 RP11-255H23.5 AC069257.6 C19orf18 ATP5PBP5 CLEC1A HMGB1 CCDC82 ZNF287 CYCSP34 RP11-390G14.1 RP4-800G7.3 PRPF38A ZRANB2 RP11-521C10.1
SMIM17 TTC14 ZNF432 ZNF816-ZNF321P AL109927.1 HNRNPH3 TIAL1 AC008746.5 CTD-2331H12.5 RP11-478C6.6 OOSP1P2 CTD-2319I12.10 ZNF326 VPS26A ERVFRD-3 MT-ND5 FCF1P2 RP11-382D8.3 MZT1 NOXRED1 YWHAE EED GOLGA6L9 CTC-471J1.10 EMC2
RP11-798K23.5 ZNF404 BCO2 LUC7L3 PTGES3 MSH4 SRSF11 ZNF726 CTD-3105H18.4 BMS1P16 YAP1 RP11-797H7.1 ZNF878 DPY19L2P4 SCML2P2 DSCC1 MTPN RP11-173M1.5 PCNP CAVIN4 UBE2E1 CABCOCO1 AC073415.2 NHS MTND5P1
CLTRN DUXAP1 ZNF799 RP11-167N4.4 CTD-2623N2.3 MRAP2 NMD3P1 RP11-686D22.3 EIF3EP1 CTD-2542C24.14 AC090954.5 ADAT2 RP11-379B18.1 SIKE1 GRM2 ZNF833P PJVK ARL13A RP11-551G24.2 ZNF826P SUMO2P19 RP5-837O21.2 JRKL RP11-1365D11.1 HDAC2
GOLGA8J PTGES3P2 HTR1F PNISR PAIP1P1 OCLM DCD RP1-7G5.5 CYYR1 HNRNPD ANP32E MTATP6P26 ARL5AP3 ERICH6B PPP1R8 SLC68A2P MSTN DCAF17 CNTN3 RP11-350E12.4 RAB5A CATSPERE ERI2 GPM6B POLR2KP1
EIF1AX RAB6C-AS1 EEF1AKMT3 RP13-210D15.8 ZFP2 KPNA3 NAP1L1 ELOCP19 HSPE1-MOB4 AC126544.4 RAD23B ZNF182 ZNF385B TAPT1 LRRC39 CCDC66 TEX30 CTA-246H3.11 MTND5P28 ACTR2 RP11-365F18.6 RP11-488L18.4 CCDC39 MCOLN2 RP11-454L9.2
ERMARD PEX3 AC004383.3 ZNF83 TMEM167B ZNF723 SEPTIN14P4 DENR RAD17 PAK3 UBE2FP3 CTAGE7P ZNF214 CCNG1P1 AC069282.6 RNF146 AC074117.13 ANKDD1A RP11-82K18.2 RP11-728K20.1 RP11-3B12.4 CTD-2062F14.2 PRPF39 ZNF257 SRSF10
PABIR2 RUMY4 AC008914.1 YWHAZP4 BNIP3P17 TRAV25 ZNF30 IMPG1 UBXN4 IFT25 HNRNPA2B1 SFPQ FRG1BP CDC42 ZNF285BP RP11-585F1.6 ZNF730 RP11-707G14.8 ZNF197 RFXAP EFCAB7 TDRP MYBL1 VN1R85P CLK1
MAGOH2P C1GALT1C1 SPATA18 RP11-458F8.3 EFHC2 AC087350.1 TMEM263 SLC25A36 CTD-2248H3.1 FGFR1OP2 USP9YP21 ST8SIA5 TLCD4-RWDD3 RP11-814E24.3 TMEM68 RP11-43P5.1 ZBED8 ANKRA2 CBX3P2 PRPS1P2 GTF2IP9 PSMD12 B3GLCT MIS12 EXOSC8
AL138706.1 ZNF253 HESX1 CTD-3018O17.5 ZNF561 SYPL1 SCGB3A2 SETP17 DCUN1D4 PLEKHG7 NHLRC3 TAS2R10 LRIT3 DYNLT2 ZNF354A RSL24D1P11 HNRNPA3P12 CCAR1 BBS10 C5orf34 HMGN1 RP11-30L15.4 DNM1P46 ZNF10 B3GALNT1
